Organism: Homo sapiens
Source: miEAA, GO Annotations indirect mature

microRNAs (99):
- hsa-miR-103b
- hsa-miR-1199-3p
- hsa-miR-122-5p
- hsa-miR-1248
- hsa-miR-1258
- hsa-miR-1296-5p
- hsa-miR-130a-5p
- hsa-miR-136-5p
- hsa-miR-142-5p
- hsa-miR-143-5p
- hsa-miR-183-3p
- hsa-miR-188-5p
- hsa-miR-2052
- hsa-miR-211-3p
- hsa-miR-2110
- hsa-miR-23a-3p
- hsa-miR-23b-3p
- hsa-miR-23c
- hsa-miR-24-3p
- hsa-miR-26b-5p
- hsa-miR-2909
- hsa-miR-3121-5p
- hsa-miR-3135b
- hsa-miR-3140-3p
- hsa-miR-3150a-3p
- hsa-miR-3158-3p
- hsa-miR-3183
- hsa-miR-3194-3p
- hsa-miR-335-5p
- hsa-miR-33a-5p
- hsa-miR-33b-5p
- hsa-miR-340-5p
- hsa-miR-3606-5p
- hsa-miR-3616-3p
- hsa-miR-3652
- hsa-miR-376a-3p
- hsa-miR-376b-3p
- hsa-miR-3909
- hsa-miR-3910
- hsa-miR-3960
- hsa-miR-4260
- hsa-miR-4284
- hsa-miR-431-5p
- hsa-miR-4312
- hsa-miR-4430
- hsa-miR-4446-3p
- hsa-miR-4450
- hsa-miR-4467
- hsa-miR-450a-2-3p
- hsa-miR-4517
- hsa-miR-451b
- hsa-miR-4670-5p
- hsa-miR-4723-3p
- hsa-miR-4761-3p
- hsa-miR-484
- hsa-miR-488-3p
- hsa-miR-495-5p
- hsa-miR-500b-3p
- hsa-miR-503-5p
- hsa-miR-504-3p
- hsa-miR-5088-5p
- hsa-miR-518a-3p
- hsa-miR-518b
- hsa-miR-518c-3p
- hsa-miR-518d-3p
- hsa-miR-518f-3p
- hsa-miR-5197-5p
- hsa-miR-548m
- hsa-miR-551b-5p
- hsa-miR-5572
- hsa-miR-5590-3p
- hsa-miR-5681a
- hsa-miR-5691
- hsa-miR-5693
- hsa-miR-5698
- hsa-miR-6072
- hsa-miR-6499-3p
- hsa-miR-6730-5p
- hsa-miR-6758-5p
- hsa-miR-6763-5p
- hsa-miR-6769b-3p
- hsa-miR-6804-5p
- hsa-miR-6805-3p
- hsa-miR-6810-5p
- hsa-miR-6852-3p
- hsa-miR-6856-3p
- hsa-miR-6856-5p
- hsa-miR-6857-5p
- hsa-miR-6868-3p
- hsa-miR-6891-3p
- hsa-miR-7111-3p
- hsa-miR-7112-3p
- hsa-miR-7844-5p
- hsa-miR-7845-5p
- hsa-miR-7848-3p
- hsa-miR-8057
- hsa-miR-8072
- hsa-miR-891a-3p
- hsa-miR-98-5p

microRNA set: embryonic body morphogenesis (GO:0010172)
